HOXD4 (homeobox D4)
Homo sapiens, ChEA3, ARCHS4 co-expression library

Content: the 300 genes whose expression follows the factor's most closely across public RNA-seq samples

Co-expressed genes (300):
HOXD3, RBBP4P6, HOXD9, HOXD10, KRT18P60, PAX2, SPACA5, HOXC4, HOXD8, CDC42P6, RPL24P8, HOXB3, HOXD11, RPA2P2, KRT18P2, CST9L, DKK2, HOXD12, DYNLL1P5, HOXB6, HOXB8, HOXC6, MAS1LP1, SNX18P14, PPIAP19,
MEOX2, RPS7P4, KRT18P27, ECSCR, CDH24, HOXB5, HOXC10, H2AC15, H2AC20, UVRAG, SDHDP2, HOXB1, LRIT1, HOXB9, ATF4P4, FZD1, PSMD10P3, YWHAEP1, MXRA5Y, COL13A1, RPS15P5, CHMP4BP1, KIRREL1, PRDX1P1, HOXC5,
TMEM132E, NID1, OR10J9P, NR2F2, HNRNPA1L2, RPEP6, SLIT3, EEF1A1P25, ADGRA2, LAMB1, HOXA5, CRTAP, OR6L1P, RHEB, PRKAR1AP1, EIF5AP4, NME1, DBN1, NPHS2, PKDCC, CLTA, OR13D1, HIGD1AP14, H2AC3P, NUS1P1,
HMGN2P28, DCHS1, FDX1P1, DYNLL1P6, OR5BH1P, TSPAN9, SPANXD, EIF4EP4, ELOCP29, SERBP1P6, FKBP1A, LAMB2, LAMA4, LAMC1, CAVIN3, FKBP10, SIX1, BAGE5, HOXD13, SPA17P1, ID1, ADAMTSL1, CST4, PHB2, SERPINH1,
NACA2, B4GALNT4, PRELID1, ANXA2, CST2, HOXA10, HOXB4, TBC1D16, LMNB2, MYO1C, NR2F1, SCARF2, KRT18P43, CRIM1, HMGB3P6, SPANXB1, ID3, KDELR2, PES1P2, N4BP3, KIF26A, SEC13, GPR75-ASB3, YIF1A, REN,
TRIP10, SOSTDC1, MRPS17P9, EIF4EBP1, H2BC11, NFATC4, MCAM, COL4A2, PTH1R, SELENON, SLC25A6P4, KRT18P42, SRPX, PTMS, RHOC, OSR2, ABL1, RPL26P30, RAC1, MYL12B, HNRNPKP4, SAMD11, HOXA3, MTA1, SEPTIN10,
ANP32CP, KRT18P45, RANBP1, RAI1, MYDGF, MRPL11, ZC3H7B, ERP29P1, AMBP, CDK16, ERF, TYMS, PRRC2B, HOXA11, POGLUT3, H1-4, COL18A1, ZNF703, IGHVIII-44, ECI1, PCOLCE, PTPRS, CDC42BPB, TGFB2, ATN1,
ADAMTS15, SRSF9, SNRPB, PTK7, SUCLG2P2, HOXA9, ARHGEF17, CKAP4, HYAL2, TLE1, TRIO, ROBO4, CLIC4, EDNRA, XAGE1A, VIM, TRABD2B, MAST2, GANAB, FOXC1, SH3PXD2A, CST1, GSTA5, EVC, HOXC9,
FTH1P20, PRKG1, EEF2, SLC5A7, INO80E, PTOV1, PPFIBP1, ECEL1, ZNF503, LTBP4, DDR2, CASKIN2, PPP5C, RCN1, APOA2, ADCY6, PRELID3BP10, CAVIN1, KDM5C, H2BC18, PEX12P1, MRPL12, SMO, VDAC1P7, ADAMTS9,
PNMA5, INPPL1, PDLIM7, PXDN, SYDE1, GNG12, PLCG1, RBFOX2, MXRA8, PLRG1, ADRA1D, IQGAP3, EPB41L2, ALYREF, HSD17B10, CYS1, GOLM1, RAB34, CSNK1E, LZTS2, TMTC2, EIF6, WFDC9, ANKRD52, PLXNA1,
MAP1LC3B2, GLO1, FUCA2, PCDH12, SMTN, FBN3, FSTL1, TWIST1, PPP1CA, DAB2IP, UQCRC1, MEOX1, COL14A1, PRRC2A, ACTN4, TIMP2, MAGEA2B, ADAMTS7, PCDHGB1, WIZ, CACNA1H, HSPG2, CAV1, NRP1, ILF3,
DLC1, CLEC18C, CDH16, AMOTL1, NT5E, DYNC1H1, TEAD1, HGD, TRIM28, HOXC12, HNRNPL, PSMD8, MDK, SMIM19, TSPAN4, ZMYND19, KIF7, TUBG1, RAB11FIP5, DAPK3, TPM4, CDK2, FAM168B, S100A6, NLGN2
